autosomal recessive pyridoxine-refractory sideroblastic anemia 3
Danio rerio, Alliance of Genome Resources disease annotations

A sideroblastic anemia that is characterized by homozygous or compound heterozygous mutation in the GLRX5 gene on chromosome 14q32.

Identifier: DOID:0080343
Synonyms: pyridoxine-refractory sideroblastic anemia 3; SIDBA3; sideroblastic anemia-3
Parent terms: is a autosomal recessive disease; is a sideroblastic anemia
Evidence codes: IEA electronic annotation

Associated genes (1):
- glrx5 (glutaredoxin 5 homolog (S. cerevisiae)): implicated via orthology, IEA based on GLRX5 (Hsa)
